Organism: Rattus norvegicus
Source: Rat Genome Database disease ontology annotations
Evidence codes: ISO sequence orthology

Genes annotated directly (1):
- Svbp (small vasohibin binding protein): ISO from OMIM; ISO from ClinVar PMID:25741868

Disease: NEURODEVELOPMENTAL DISORDER WITH ATAXIA, HYPOTONIA, AND MICROCEPHALY
An autosomal recessive neurodevelopmental disorder characterized by intellectual disability, microcephaly, ataxia, and muscular hypotonia.
Identifier: DOID:9008370
Synonyms: Iqbal neurodevelopmental syndrome; NEDAHM; NEDIQB
Parent terms: is a intellectual disability; is a microcephaly; is a Neurodevelopmental Disorders; is a Ataxia; is a Muscle Hypotonia
